Transcription factor: ZBED1 (zinc finger BED-type containing 1)
Species: Homo sapiens
Database: ChEA3, GTEx co-expression library
Content: the 300 genes whose expression follows the factor's most closely across GTEx samples

Co-expressed genes (300):
EGLN1, MRPS18B, CMYA5, AIMP2, IP6K3, PGM1, BCL2L13, PSMD7, PLAA, USP13, BRF2, RPUSD4, AFG3L2, TRIM63, SAMM50, C19orf47, MRPS18A, MYO18B, PSMC1, CUL4A, TRIM54, KEAP1, RAD23A, COQ8A, PSMD3,
PROB1, HADHA, OBSCN, GNPAT, NFE2L1, NUDT19, TMEM233, UTP11, ADSL, KLHL38, PHKA1, OPTN, FASTKD5, UCP3, ENO3, RYR1, RNFT1-DT, TADA2B, LRRC2, KPNA1, ASB8, KLHL30, UBAC1, HJV, MDH2,
USO1, KCNJ11, MRPL15, POPDC3, DCAF6, MACROD1, RPP25L, KLHL41, EYA4, TAF12-DT, UBR3, LRRC47, POLDIP2, EMC6, POLR3GL, FHL3, CHRNB1, CKM, NPLOC4, ENDOG, PCBD2, QRSL1, TMEM11, TTN, ECPAS,
ALPK3, TRDN, RAPSN, MRPL58, PSMD11, PSMA7, ASB2, MYO18A, SMTNL2, PFKM, WWP1, E2F6, TMEM186, NRAP, ITIH6, FEM1A, SAR1B, USP38, RAB12, COX10, MRPS16, HEXIM2, PARVB, CLTCL1, LINGO4,
MRPS9, CHCHD3, PSMC2, LBX1, COPS5, PRKAG1, JSRP1, DNASE1L1, MYPN, RETREG1, CAND2, ABCB7, DAP3, SPPL2A, TRIM52-AS1, PHYH, MRPL46, PCNT, GLRX, ASB16, KLHL40, PLA2G15, SLC16A10, MRLN, STAC3,
TMEM143, SLC29A2, PSMD8, ZC3HC1, CACNG1, MIOS, SLC49A4, FASTKD2, CCDC43, ESRRA, CUL5, BTBD1, SMIM26, RNF123, BEST3, CYB5R1, CHMP1B, RPL3L, ADSS1, DPP9, LACTB, LINC01996, EIF2B3, TXLNB, MAPKAPK3,
PYGM, TATDN1, HCCS, ADRM1, CACNG6, RWDD2B, OSBPL11, PRKAR2A, MRPL37, MAPK12, MRPL14, TBX15, KPNA4, ABRAXAS2, NIPSNAP2, PHKG1, RPP14, LMOD3, UNC45B, NARS2, MMADHC, VWA8, RAF1, MRM3, HADHB,
AKT1S1, PSMB5, PACSIN3, TRPT1, CNBP, ART1, MYBPC1, ABLIM2, ASB10, VDAC1, GMPR, UBE2D4, CFAP61, PLPP7, DUSP13B, ACTN2, SMYD1, NDUFV2, TFB2M, SRL, SNORD116-12, PHTF2, DNAJA3, ZNF106, PPP6C,
MTLN, PREP, NDUFV3, SLC25A20, HIF1AN, PPTC7, DHRS7, EXOC8, FTCDNL1, GYS1, STYXL2, MRPS22, KPNA3, CHRNA10, JPH1, TACO1, ZBTB43, POLR3E, NOP9, MYOZ1, RPAP1, SYPL2, TRIM72, MRPL2, UBE2D1,
CAV3, RBM24, DDX59, HMGN3-AS1, OGFOD1, MYBPC2, MKNK2, MYOM3, ANKRD23, HECTD1, MRPL40, PRECSIT, PRKAG3, IDH2, MYOM1, HSDL2, MTIF2, RAI1-AS1, KCMF1, NEU3, TNNI2, MRPS28, SNORA31B, ASB12, UQCRFS1,
NMNAT1, PTGES3L, RP9, MLIP, IL6R, SIX4, PERM1, PSMD12, EPS15L1, GRSF1, CTDNEP1, MRPL44, MYF6, SPTB, PTPN3, RORC, MMAA, NEDD4, ILRUN, AMPD3, TYW2, TCEA3, PSMB6, TACC2, PDHX,
TNNC1, C5orf22, TMEM38A, TIMM29, TNNC2, RGS9BP, OGDH, ETFA, CDC37L1, MAVS, CHMP6, PGPEP1L, MRPS30, MAIP1, GTPBP8, TMEM38B, SH3BGR, NDUFAF1, YBX3, PDCD2L, MALSU1, UBE3A, PDE4DIP, MRPS17, PTCD1
